# positive regulation of multicellular organism growth

Organism: Drosophila melanogaster
Source: Gene Ontology annotations
Aspect: biological process
Evidence codes: IGI genetic interaction; IMP mutant phenotype

Any process that activates or increases the frequency, rate or extent of growth of an organism to reach its usual body size.

Genes annotated directly (28):
- p38b (p38b MAP kinase): involved in, IMP PMID:19917724
- Ilp2 (Insulin-like peptide 2): involved in, IMP PMID:18412985; IMP PMID:19887630
- mir-8 (mir-8 stem loop): involved in, IMP PMID:20005803; IMP PMID:25492518
- Orct2 (Organic cation transporter 2): involved in, IMP PMID:16774996
- mir-ban (bantam): involved in, IMP PMID:12871911
- Hr4 (Hormone receptor 4): involved in, IMP (happens during pupariation) PMID:15935763
- Tctp (Translationally controlled tumor protein): involved in, IMP PMID:17301792
- PIP4K (Phosphatidylinositol 5-phosphate 4-kinase): involved in, IMP PMID:23530222
- step (steppke): involved in, IMP PMID:17167488
- tsl (torso-like): involved in, IMP PMID:23959885
- chico (chico): involved in, IMP PMID:12163412; IMP PMID:19778508
- Akt (Akt kinase): acts upstream of, IGI with Tl PMID:29514084
- Pdk1 (Phosphoinositide-dependent kinase 1): involved in, IMP PMID:29514084
- InR (Insulin-like receptor): involved in, IMP PMID:11250149; IMP PMID:8603594
- p53 (p53): involved in, IMP PMID:17686972
- upd2 (unpaired 2): involved in, IMP PMID:23021220
- sNPF-R (short neuropeptide F receptor): involved in, IMP PMID:18344986
- Nf1 (Neurofibromin 1): involved in, IMP PMID:17114577
- Myc (Myc): involved in, IMP PMID:23608455
- ey (eyeless): involved in, IMP PMID:18852455
- Tcs5 (Threonyl-carbamoyl synthesis 5): involved in, IMP PMID:23444356
- lic (licorne): involved in, IMP PMID:19917724
- Desat1 (Desaturase 1): involved in, IMP PMID:23608455
- Ilp6 (Insulin-like peptide 6): involved in, IMP PMID:20059956; IMP PMID:20059957
- btsz (bitesize): involved in, IMP PMID:14581614
- Gbp1 (Growth-blocking peptide 1): involved in, IMP PMID:26928023
- Rassf (Ras association family member): involved in, IMP PMID:17174922
- sNPF (short neuropeptide F precursor): involved in, IMP PMID:15385546; IMP PMID:18344986

Identifier: GO:0040018
Synonyms: positive regulation of body growth; positive regulation of body size
Parent terms: is a regulation of multicellular organism growth; is a positive regulation of developmental growth; is a positive regulation of multicellular organismal process
Regulates: positively regulates multicellular organism growth
